Organism: Homo sapiens
Source: ChEA3 tissue library, prostate
Content: genes co-expressed with the factor in samples of this tissue

Co-expressed genes (300):
RPL32P3, PPM1K, NAIP, ADI1, HEMK1, SLC2A11, TMEM192, TFDP2, ICA1L, PTPN18, SREK1, TRIM52, OGG1, CCDC149, RABL2A, ZNF320, NKTR, SARM1, CARF, C3orf62, PCBD2, PHYKPL, ARHGEF9, PARD3B, RBM5,
ZNF44, ERICH1, GK5, PASK, PSD4, LONRF2, SMAD9, ZNF84, ING5, CBFA2T2, TTLL3, DNASE1, C3orf70, LONP2, FAM47E, MAML3, NUDT16, GPR155, ZNF814, SFXN2, GTF2IRD2, RCOR3, TRMT10B, ZNF613, RIC3,
ZNF667, SENP6, ZFP14, ZMAT1, PHIP, KANSL1L, ZNF542P, NPHP3, EPM2AIP1, CYP4V2, MED28, GABPB2, C2orf68, FAM227A, ICA1, ZNF844, ZNF721, CRMP1, ARID4B, RP11-124L9.2, CLHC1, DUSP28, ZNF514, RPAIN, PPP1R3E,
SCYL3, ABHD1, VIPR1, ZNF528, ZNF587, MAGI1, IPO5P1, C2orf81, STAG3L2, NRXN1, TARBP1, CLN8, ZNF589, FAXC, CEBPZOS, TNRC6B, TRNT1, SLC25A16, ZNF875, GCC2, ZNF418, ZNF268, GRK3, ZNF559, ACVR2B,
ECHDC2, ZNF662, EEF2K, ASB14, SLC25A27, ANKRD44, MAVS, DNMT3A, SPIN2A, ZKSCAN1, TSGA10, SCAND2P, PNISR, GPLD1, CAMK2B, MPDZ, AC074141.3, SEC22C, NUDT9, FNBP1P1, SLC6A20, RFTN2, LRP2BP, ZNF577, UBAP1L,
NIPAL2, ZNF793, DLEC1, ARFGEF3, ZNF660, CCDC66, GASK1A, GPRASP3, MRPS25, CASTOR3P, NCOR1, N4BP2, HEBP2, GTF2IRD2B, OPHN1, ANKAR, NEK5, IFT172, ZNF621, CAPN7, NSRP1, ZNF552, ZNF70, SPDYE10, ZNF570,
KCNMB3, ZNF546, LUC7L2, ENOSF1, TAMM41, AHI1, UBN2, PLA2G12A, ZNF788P, GOLGA6L9, CHD3, SGK3, FBXO25, MPV17L, AP000347.2, ELK4, DNAJC18, RP11-44D5.1, DMAC2L, IQCN, ZC3H6, ZNF791, CHD6, CCDC125, ZNF620,
ZNF780B, DCAF16, ATRX, ZNF83, ITFG2, BCLAF1, ZNF766, CENATAC, IBA57, ZNF506, ZNF445, ZNF141, SIRAL2, RUNDC1, RPP14, GUSBP2, SPDYE3, MBD5, GPM6B, ZNF43, CEP162, HIF3A, RNF150, ZNF382, CATSPER2,
KDM5D, ADAM22, ZNF674, NOL3, HYPK, HIBCH, FAM193A, RAB6C-AS1, PCGF3, NFX1, IFT122, EXOG, RTL10, ARL17B, KIF5C, RGPD6, FAM219B, CDH12P2, CD302, TCEAL4, ELMOD3, AC008810.1, AL135745.1, DHODH, HAAO,
AKAP19, ZNF493, ARID1B, SHPRH, PHOSPHO2, DAAM1, PSMG4, ZNF431, NKX3-1, CRBN, CRYBB2P1, POLR2J3, GOLGB1, PCDHGB6, GGCX, AHSA2P, BDH1, VMAC, SLC60A2, ACAD11, SEMA6A, CCDC14, DSTYK, ZBTB37, WDR33,
RNF180, PTCH1, COL28A1, ETFBKMT, ZNF606, N4BP2L2, MDM4, RPL31, SORBS2, ZNG1A, JAKMIP1, ZBTB20, BAZ2B, TTC14, PLA2G4F, GHR, ARHGAP6, CEP68, PGBD2, POU2F1, RP11-848G14.5, BBIP1, ZNF841, CFAP44, TYW5,
ZNF587B, SPRYD4, FARP2, TNRC6C, ZNF573, SNED1, ZNF829, RP11-551L14.4, ZNF350, SMARCA2, VPS53, NPHP1, DRC9, AC010980.2, GARNL3, CLMN, SLC25A45, CXCR6, ADD1, MLPH, ZNF549, DPY19L3, ACOXL, TXLNGY, SOBP

Transcription factor: MTERF4 (mitochondrial transcription termination factor 4)
